GO term: bacteriocin transport
Species: Dictyostelium discoideum
Database: Gene Ontology annotations
Description: The directed movement of a bacteriocin into, out of or within a cell, or between cells, by means of some agent such as a transporter or pore. Bacteriocins are a group of antibiotics produced by bacteria and are encoded by a group of naturally occurring plasmids, e.g. Col E1. Bacteriocins are toxic to bacteria closely related to the bacteriocin producing strain.
Identifier: GO:0043213
Parent terms: is a nitrogen compound transport
Aspect: biological process
Evidence codes: IEA electronic annotation

Genes annotated directly (1):
- DDB_G0289701 (WD40-like domain-containing protein): involved in, IEA
